Phenotype: Angel-shaped phalanx
Species: Homo sapiens
Database: Human Phenotype Ontology gene annotations
Description: A phalangeal malformation that is termed angel-shaped phalanx (ASP), because of its resemblance to the angels used for decoration of Christmas trees. The various components of an angel-shaped phalanx are: diaphyseal cuff (wings), surrounding a meta-diaphyseal core (body), which may appear empty or structured with a cone-shaped epiphysis (skirt) and pseudoepiphysis (head).
Identifier: HP:0032078
Parent terms: is a Abnormal finger phalanx morphology

Genes with this phenotype in their diseases (2):
- IFT52 (intraflagellar transport 52): short-rib thoracic dysplasia 16 with or without polydactyly (OMIM:617102, 1/1)
- GDF5 (growth differentiation factor 5): brachydactyly type C (OMIM:113100, 1/3)
